GO term: proton-transporting V-type ATPase, V1 domain
Species: Macaca mulatta
Database: Gene Ontology annotations
Description: A protein complex that forms part of a proton-transporting V-type ATPase and catalyzes ATP hydrolysis. The V1 complex consists of: (1) a globular headpiece with three alternating copies of subunits A and B that form a ring, (2) a central rotational stalk composed of single copies of subunits D and F, and (3) a peripheral stalk made of subunits C, E, G and H. Subunits A and B mediate the hydrolysis of ATP at three reaction sites associated with subunit A.
Identifier: GO:0033180
Parent terms: is a proton-transporting two-sector ATPase complex, catalytic domain; part of proton-transporting V-type ATPase complex
Child terms with annotated genes: vacuolar proton-transporting V-type ATPase, V1 domain (12)
Aspect: cellular component
Evidence codes: IEA electronic annotation

Genes annotated directly: part of, IEA (9):
LOC107000847, ATP6V1A, ATP6V1B2, ATP6V1F, F7E5P0, ATP6V1B1, ATP6V1G1, ATP6V1C2, ATP6V1C1

Further genes annotated to more specific terms (5):
ATP6V1E1, ATP6V1E2, ATP6V1G2, ATP6V1G3, ATP6V1H
